Organism: Homo sapiens
Source: Enrichr library Jensen DISEASES
Set type: genes associated with a disease
Resource: http://diseases.jensenlab.org/

Genes (9):
ACTA1, CFL2, KBTBD13, KLHL40, KLHL41, NEB, TNNT1, TPM2, TPM3

Gene list: Nemaline myopathy
